SIN3B 21632747 ChIP-Seq MESCs Mouse (part 1 of 2)
Mus musculus, Enrichr library ChEA 2022

Study: PMID:21632747
Set type: target genes near binding peaks of a transcription factor in ChIP experiments
Resource: https://maayanlab.cloud/chea3/

Genes (3329):
A3galt2, Aacs, Aagab, Aars2, Abca3, Abcb10, Abcc10, Abcc12, Abcd4, Abcg1, Abhd11, Abhd12b, Abhd13, Abhd4, Abhd5, Abi2, Acadsb, Acap3, Acbd3, Acbd6, Acbd7, Acin1, Ccr10, Ackr5, Aco2,
Acox1, Acox3, Acr, Acsbg2, Acsf3, Acsl6, Acta1, Actb, Actg1, Actl6b, Actr3, Actr3b, Acvr2b, Acvrl1, Acyp2, Adam29, Adam32, Adam8, Adamts14, Adamts16, Adamts4, Adamts8, Adamtsl1, Adamtsl4, Adamtsl5,
Adar, Adck1, Adck2, Adcyap1, Adh5, Adipor1, Adk, Adm, Adm2, Ado, Adpgk, Adra2a, Adra2c, Adsl, Aebp2, Afap1l1, Afap1l2, Aff1, Afg2a, Agbl3, Agbl4, Aggf1, Agk, Agpat5, Agps,
Agrp, Agtpbp1, Agxt, Ahcy, Ahcyl1, Ahdc1, Ahi1, Aipl1, Ajap1, Ak1, Ak7, Ak8, Akap10, Akap13, Akirin1, Akt1s1, Aktip, Alb, Aldh3a1, Aldh9a1, Aldoa, Aldoc, Alg3, Alk, Alkbh7,
Alms1, Alox12, Alox5ap, Alpl, Als2cl, Ambra1, Ampd1, Ampd3, Anapc10, Anapc11, Anapc13, Anapc16, Anapc2, Anapc7, Angel2, Angpt4, Angptl6, Angptl7, Ank1, Ank2, Ank3, Ankar, Ankhd1, Ankle2, Ankra2,
Ankrd13c, Ankrd24, Ankrd28, Ankrd34a, Ankrd34c, Ankrd35, Ankrd37, Ankrd49, Ankrd53, Anks1b, Anks3, Anks6, Ano6, Anxa10, Anxa11, Anxa4, Anxa6, Anxa7, Dao, Aoc3, Ap1ar, Ap1g1, Ap1m1, Ap1s1, Ap2b1,
Ap2m1, Ap2s1, Ap3b1, Ap3b2, Ap3m2, Ap3s1, Ap4e1, Ap4m1, Apex1, Api5, Aplp1, Apoc2, Apoh, Apoo, Aprt, Aqp11, Aqp3, Arap2, Arap3, Arb2a, Arf6, Arfgap1, Por, Arhgap1, Arhgap11a,
Arhgap21, Arhgap24, Arhgap27, Arhgap39, Arhgap5, Arhgap9, Arhgdia, Arhgef1, Arhgef10l, Arhgef19, Arhgef26, Arhgef7, Arid1a, Arid5b, Arih2, Arl2, Arl3, Arl4a, Arl4c, Arl8b, Armc10, Armc3, Armc9, Arpc1a, Arpc2,
Arpc5l, Arrb1, Arrdc3, Arv1, Asb8, Ascc1, Ascc3, Ascl1, Ascl2, Ascl4, Asf1b, Asgr1, Ash1l, Asns, Aspm, Aspscr1, Asrgl1, Aste1, Atat1, Atf2, Atf4, Atf7ip, Atg2a, Atg4c, Atg4d,
Atg7, Atg9b, Atl1, Atl3, Atn1, Atoh1, Atp1a1, Atp2a3, Atp2b2, Atp4a, Atp6v0c, Atp6v1e2, Atp6v1g1, Atp6v1h, Atp8b1, Atxn1, Atxn2l, Auts2, Avl9, B3galnt2, B3gnt2, B3gnt6, B3gnt7, B4galnt2, B4galnt4,
B9d1, Bace1, Bace2, Bad, Bag3, Baiap2l1, Banf2, Banp, Barhl1, Barx2, Basp1, Bax, Baz1b, Baz2a, Bbc3, Bbs2, Bbs4, Bbs5, Bcam, Bcan, Bcap29, Bcas1, Bcas2, Bckdhb, Bckdk,
Bcl11b, Bcl2l11, Bcl7c, Bcs1l, Bdnf, Begain, Bend3, Best2, Bet1, Bfar, Bfsp1, Bhlhe23, Bhlhe40, Bik, Bin1, Birc6, Bloc1s1, Bloc1s2, Bmf, Bmp7, Bmpr1b, Bod1, Brca2, Brd9, Brms1,
Brsk1, Brsk2, Bsdc1, Bspry, Bst2, Bsx, Btaf1, Btbd1, Btrc, C1d, C1qa, C1ql2, C1rl, C2cd2l, C2cd3, C2cd4b, Cabp7, Cachd1, Cacna1a, Hpca, Cacna1e, Cacna1h, Cacna1i, Cacna2d4, Cacnb3, Cacng1,
Cacng2, Cacng3, Cadm3, Cadps, Calb1, Calcoco1, Calm1, Calm2, Calr, Caly, Camk2n1, Camk2n2, Camkk1, Camta1, Cant1, Capn10, Capn11, Capn7, Caprin1, Caps2, Carf, Carns1, Cartpt, Casp6, Casp9,
Cass4, Casz1, Cbln4, Cbr1, Cbr4, Cbx2, Cbx4, Cbx5, Cbx8, Cby1, Cc2d1a, Cc2d1b, Ccdc112, Ccdc124, Ccdc126, Ccdc13, Ccdc134, Ccdc137, Ccdc141, Ccdc150, Ccdc158, Ccdc25, Ccdc28b, Ccdc30, Ccdc33,
Ccdc34, Ccdc39, Ccdc40, Ccdc57, Ccdc59, Ccdc8, Ccdc85a, Ccdc86, Ccdc87, Ccdc88a, Ccdc89, Ccdc90b, Ccdc91, Ccin, Ccl17, Ccl2, Ccl26, Ccnb1, Ccnc, Ccnd2, Ccne1, Ccng2, Ccnk, Ccnl1, Ccnl2,
Ccno, Ccnt2, Ccpg1, Ccr7, Cct4, Cct7, Cd109, Cd2, Cd300lf, Cd320, Cd3g, Cd40, Cd53, Cd55, Cd83, Cdc123, Cdc16, Cdc25a, Cdc34, Cdc37, Cdc42ep1, Cdc42se1, Cdc7, Cdca3, Cdca5,
Cdca7, Cdca7l, Cdca8, Cdh1, Cdh10, Cdh2, Cdh22, Cdh3, Cdh4, Cdh8, Cdhr2, Cdk1, Cdk10, Cdk11b, Cdk17, Cdk19, Cdk20, Cdk2ap2, Cdk4, Cdk5, Cdk5r1, Cdk5r2, Cdk5rap3, Cdkl3, Cdkl4,
Cdkn1a, Cdkn2b, Cdkn2d, Cds1, Cds2, Cdt1, Cdx2, Cebpa, Cebpe, Cecr2, Celf3, Celf4, Celf5, Celf6, Celsr2, Celsr3, Cenpb, Cenpk, Cenpn, Cenpo, Cenpv, Cenpw, Cep135, Cep170, Cep290,
Cep70, Cep78, Cercam, Cfap184, Cfap263, Cfi, Cfp, Cga, Cgn, Chaf1a, Chchd1, Chchd10, Chchd3, Chchd7, Chd8, Chd9, Chga, Chgb, Chl1, Chmp6, Chmp7, Chn2, Chpf2, Chrac1, Chrd,
Chrm1, Chrm2, Chrna10, Chrnb4, Chst1, Chst2, Chst3, Chsy1, Chuk, Ciita, Cilp2, Cimap1c, Cirbp, Cish, Cited2, Ciz1, Ckb, Cks2, Clcn7, Cldn3, Cldn4, Cldn5, Clec16a, Clic1, Clip1,
Clip3, Clk2, Clk3, Cln6, Clpp, Clptm1l, Clvs1, Cmklr1, Cmtm8, Cnga3, Cnga4, Cnnm1, Cnnm2, Cnot10, Cnot4, Ccr4, Cnpy1, Cnpy2, Cnpy4, Cntnap4, Cntrob, Cobl, Cog5, Cog8, Col16a1,
Col27a1, Col6a5, Col6a6, Col8a1, Colec12, Commd4, Commd7, Comp, Comt, Copb2, Cope, Cops4, Cops6, Copz1, Coq4, Coq5, Coq6, Corin, Cox10, Cox11, Cox17, Cox5b, Cox6a1, Cox6b2, Cox6c,
Cpeb2, Cpeb3, Cplx2, Cpm, Cpne2, Cpne4, Cpne9, Cpsf4l, Cpt1b, Crb2, Crcp, Crebbp, Creld2, Crh, Crhr1, Crhr2, Crip1, Crip2, Crk, Crmp1, Crtac1, Cry1, Cryba2, Cryz, Cryzl1,
Csf2ra, Csk, Csnk1a1, Csnk1g1, Csnk1g2, Csnk2a1, Csnk2a2, Cspp1, Csrnp1, Csrp1, Csrp2, Cstf1, Ctbp1, Ctbp2, Ctcf, Ctdnep1, Ctdp1, Ctdsp1, Ctdsp2, Scp2, Ctdspl, Ctif, Ctnnb1, Ctnnbl1, Ctr9, Ctsa,
Ctsd, Ctu2, Ctxn2, Cuedc1, Cul4a, Cul7, Cuta, Cux2, Cuzd1, Cxcl12, Cxcl9, Cxxc1, Cxxc4, Cxxc5, Cyb561, Cyb5b, Cyb5r2, Cyb5r3, Cyb5r4, Cyld, Cpn1, Ahrr, Cyp24a1, Cyp26c1, Cyp39a1,
Cyp46a1, D2hgdh, Dab1, Dab2ip, Dact3, Dag1, Dand5, Daxx, Dbf4, Dbh, Dbnl, Dbr1, Dbt, Dbx2, Dcaf13, Dcaf17, Dchs1, Dclk2, Dclre1c, Dcp1a, Dcp1b, Dctn2, Dctn4, Dcun1d5, Dcxr,
Ddit3, Ddit4, Ddn, Ddo, Ddost, Ddr1, Ddt, Ddx27, Ddx31, Ddx39b, Ddx50, Ddx51, Ddx55, Ddx6, Decr2, Dedd2, Dennd2c, Dennd3, Derl1, Derl2, Derl3, Dffa, Dgat2, Dgkg, Dgkh,
Dgkz, Dhcr24, Dhdds, Dhps, Dhrs13, Dhrs7b, Dhtkd1, Hrh2, Dhx16, Dhx30, Dhx33, Dhx35, Dhx37, Dhx40, Dimt1, Dio3, Dis3l2, Disp2, Dlec1, Dlg2, Dlg4, Dlgap1, Dlgap2, Dlgap3, Dlgap4,
Dll1, Dll3, Dlx1, Dlx2, Dlx5, Dmrt1, Dmrt3, Dmrta2, Dmwd, Dnaaf19, Dnaja2, Dnaja3, Dnajb11, Dnajb12, Dnajb13, Dnajb4, Dnajb5, Dnajb9, Dnajc10, Dnajc18, Dnajc22, Dnajc24, Dnajc25, Dnajc27, Dnajc30,
Dnajc6, Dnase1l3, Dnmt3a, Dnmt3b, Dntt, Dnttip1, Dock8, Dock9, Dohh, Dot1l, Dpcd, Dph2, Dph3, Dpp6, Dpp7, Dppa3, Dpy19l2, Dpy30, Dpyd, Dpysl4, Dpysl5, Drc10, Drc2, Drc4, Drc5,
Drd2, Drd3, Dscc1, Dsp, Dst, Dtnbp1, Dtwd1, Dtx1, Dus1l, Dusp1, Dusp12, Dusp18, Dusp28, Dusp5, Dusp7, Dvl2, Dydc1, Dync1i2, Dync1li1, Dync2li1, Dynll1, Dynll2, Dynlrb2, Dyrk1a, Dyrk1b,
Dyrk2, Dytn, E2f1, E2f2, E2f7, E2f8, Eaf1, Eapp, Ebf2, Ebna1bp2, Ecsit, Edn1, Eed, Eef1a1, Eef1a2, Eef1b2, Eef1e1, Eef2k, Efcab6, Efcab7, Efhc1, Efna2, Efna3, Efna4, Efnb3,
Efr3b, Egln2, Egln3, Egr3, Egr4, Ehd1, Ehmt1, Ei24, Eid2, Eif1, Eif2ak3, Eif2ak4, Eif2b2, Eif2b5, Eif2s1, Eif3b, Eif3d, Eif3m, Eif4a3, Eif4enif1, Eif5a, Eif5a2, Elavl1, Elavl2, Elf2,
Elfn1, Elmo3, Elovl6, Eml1, Emx1, En2, Enah, Eno1, Eno4, Enox1, Enpp3, Enpp7, Entpd4, Entpd7, Eny2, Eomes, Hlf, Epb41l4a, Epha10, Epha2, Epha3, Epha6, Epha8, Ephb1, Epsti1,
Erc2, Ercc2, Ergic3, Eri3, Erlin2, Esf1, Esm1, Espn, Esrp2, Esrrb, Esyt2, Erf, Etnk1, Evc2, Exd1, Exo1, Exoc4, Exoc6b, Exoc7, Exosc4, Exosc5, Exosc7, Exosc9, Exph5, Extl3,
Eya2, Ezr, F12, Fa2h, Fabp3, Fadd, Fads1, Fads6, Faf1, Fahd2a, Fam107a, Fam110a, Fam114a2, Fam120b, Fam131a, Fam161a, Fam174a, Fam181b, Fam193b, Fam199x, Fam32a, Fam43a, Fam53a, Fam76a, Fam78b,
Fam98a, Fancd2, Fanci, Fancl, Fank1, Fars2, Farsa, Fastkd2, Fat1, Fau, Fblim1, Fbll1, Fbln2, Fbrsl1, Fbxl14, Fbxl15, Fbxl16, Fbxl17, Fbxl18, Fbxl22, Fbxo15, Fbxo16, Fbxo2, Fbxo22, Fbxo33,
Fbxo36, Fbxo42, Fbxo7, Fbxo8, Fbxw10, Fbxw11, Fbxw2, Fbxw5, Fbxw7, Fcgrt, Fem1b, Fes, Fezf1, Fezf2, Fgd2, Fgf1, Fgf11, Fgf14, Fgf17, Fgf4, Fgf5, Fgf8, Fgf9, Fgfr2, Fgfr3,
Fgg, Ficd, Fig4, Filip1, Fip1l1, Fis1, Fitm2, Fkbp14, Fkbp8, Fkbpl, Flnb, Fmn1, Fmnl1, Fmnl2, Fmo1, Fnbp1l, Fndc1, Fndc3a, Fndc4, Fos, Fosb, Fosl1, Foxa2, Foxb1, Foxb2,
Foxd1, Foxd2, Foxe1, Foxf2, Foxk1, Foxn2, Foxo1, Foxo4, Foxp4, Foxred1, Frat2, Frg1, Frmd8, Frrs1, Frs3, Fscn1, Fstl5, Fto, Fubp3, Fuca2, Fus, Fut8, Fuz, Fxr1, Fzd1,
Fzd10, Fzd7, Fzd8, Fzr1, G2e3, Gaa, Gabarap, Gabarapl2, Gabpa, Gabrb3, Gabrd, Gad1, Gad2, Gadd45g, Gadd45gip1, Gak, Gal3st1, Gal3st3, Gale, Galk2, Galm, Galnt10, Galnt2, Galnt9, Galntl6,
Galr1, Galr2, Gan, Gapdh, Gapdhs, Gapt, Garnl3, Gas2l1, Gata2, Gata4, Gata6, Gbf1, Gbx2, Gcat, Gcc2, Gchfr, Gcnt2, Gcsh, Gdap1, Gdap1l1, Gdf15, Gdf5, Gdf6, Gdi1, Gdpd2,
Gemin6, Gemin8, Gfod2, Gga2, Ghsr, Gimap5, Gins3, Gipc1, Gipc2, Gja10, Gjb5, Gjd3, Gje1, Gk5, Gle1, Glg1, Gli2, Gli3, Glo1, Glp1r, Glra1, Glra3, Gls, Glt8d1, Gltp,
Gmfg, Gmip, Gna11, Gnai2, Gnao1, Gnat2, Gnaz, Gnb5, Gne, Gng7, Gnl1, Gnl2, Gns, Golga2, Golga5, Golga7b, Golgb1, Gorasp2, Got1, Got1l1, Got2, Gpa33, Gpam, Gpank1, Gpatch2,
Gpatch3, Gpatch4, Gpc6, Gpd1l, Gpkow, Gpr107, Gpr139, Gpr150, Gpr158, Gpr176, Gpr180, Gpr26, Gpr37l1, Gpr6, Gpr84, Gps2, Gpsm1, Gpsm3, Gpx1, Gramd1a, Gramd4, Grb10, Grik3, Grik5, Grin2a,
Grin2d, Grip1, Grk4, Grm3, Grn, Grxcr2, Gsdmd, Gse1, Gsg1, Gsta4, Gstm4, Gsto1, Gstt2, Gsx1, Gsx2, Gtf2a2, Gtf2b, Gtf2e1, Gtf2e2, Gtf2f1, Gtf2h1, Gtf2h3, Gtf2h4, Gtf2h5, Gtf3c2,
Gtf3c5, Gtf3c6, Gtpbp2, Gtpbp3, Gtpbp6, Gtsf1l, Guca2b, Gucy1a2, Gucy2d, Guf1, Gxylt2, Gzf1, H6pd, Habp4, Hacl2, Hadha, Hagh, Hand2, Hapln2, Hapln4, Has3, Haus2, Hcfc1r1, Hcn1, Hcn4,
Hcrt, Hcrtr1, Hdac11, Hdac2, Hdac3, Hdgf, Hdhd3, Heatr1, Heatr3, Heatr5a, Helq, Hemgn, Herc1, Herpud1, Hes2, Hes3, Hexa, Hey2, Hfm1, Hgs, Hhat, Hif1an, Higd1a, Hint2, Hint3,
Hira, Hivep2, Hivep3, Hmgb2, Hmgb4, Hmgn1, Hmgn2, Hmox1, Hmox2, Hmx2, Hmx3, Hnf4a, Hnrnpab, Hnrnpd, Hnrnpf, Hnrnpm, Cpd, Hook2, Hopx, Hoxa1, Hoxa3, Hoxa5, Hoxa6, Hoxa7, Hoxb13,
Hoxb2, Hoxb3, Hoxb4, Hoxb8, Hoxc10, Hoxc12, Hoxc13, Hoxc9, Hoxd1, Hoxd10, Hoxd11, Hoxd13, Hoxd3, Hoxd8, Hp1bp3, Hpcal4, Hps4, Hps6, Hpse2, Hpx, Hrh3, Hrk, Hs3st2, Hs3st3b1, Hs3st6,
Hs6st1, Hsbp1, Hsd11b2, Hsf1, Hsf4, Hsp90aa1, Hspa1l, Hspa5, Hspa9, Hspb8, Hspbap1, Hspe1, Hspg2, Htr3a, Htr5a, Htr7, Hunk, Hus1b, Hydin, Dap, Icam1, Icmt, Id1, Id2, Id4,
Ide, Ier2, Ier3ip1, Ier5, Ifi27, Ifitm2, Ifnar2, Ift122, Ift20, Ift27, Ift38, Ift52, Ift54, Ift56, Ift57, Ift70b, Ift74, Ift88, Igdcc3, Igf1r, Imp3, Igfals, Igfbp2, Igfbp5, Igfbp7,
Igll1, Iglon5, Igsf10, Igsf11, Igsf21, Igsf5, Igsf9, Ihh, Il11, Il17b, Il1r2, Il25, Il5, Ildr2, Ilf3, Immt, Impact, Ina, Ing2, Ing5, Inhbb, Insig1, Insig2, Insl3, Insm1,
Insm2, Insr, Ints9, Intu, Invs, Ipmk, Ipo5, Iqcf3, Iqck, Iqgap1, Iqsec3, Irak1bp1, Irak3, Ireb2, Irgq, Irx2, Irx3, Irx5, Irx6, Iscu, Isl2, Islr2, Itfg1, Itga6, Itgam,
Itgb2, Itgb7, Itgb8, Itgbl1, Itpka, Itpkb, Itpr1, Itpripl2, Itsn1, Jag2, Jak2, Jak3, Jakmip1, Jam3, Jmjd4, Jmjd6, Jmjd8, Josd2, Jph3, Jrk, Jsrp1, Jtb, Junb, Jund, Kat5,
Katna1, Katnal1, Kbtbd4, Kcna3, Kcna6, Kcnab2, Kcnc1, Kcnc3, Kcnd3, Kcnh2, Kcnh3, Kcnh6, Kcnh7, Elk3, Kcnip1, Kcnip2, Kcnj1, Kcnj15, Kcnj2, Kcnj6, Kcnk12, Kcnk6, Kcnk9, Kcns2, Kcnt1,
Kctd1, Kctd13, Kctd15, Kctd5, Kctd9, Kdelr3, Kdg4, Kdm4a, Kdm4c, Kdm5a, Kdm5b, Khdrbs1, Khnyn, Kif11, Kif13a, Kif14, Kif15, Kif17, Kif1b, Kif20a, Kif20b, Kif22, Kif26a, Kif2c, Kif3a,
Kif3b, Kif5a, Kif5b, Kif6, Kif9, Kifc3, Klb, Klc1, Klc2, Klf12, Klf13, Klf15, Klf16, Klf2, Klf3, Klf4, Klf7, Klhdc2, Klhdc4, Klhdc7a, Klhdc8a, Klhl10, Klhl2, Klhl26, Klhl29,
Klhl31, Klhl32, Klhl5, Klhl7, Kpnb1, Kptn, Krabd3, Kras, Krit1, Krt14, Krt18, Krt86, Ksr2, Ky, Kynu, L1cam, Lamb1, Lamc2, Lamp1, Lancl2, Laptm4a, Larp6, Lasp1, Lbx1, Lclat1,
Lcp2, Lctl, Ldhal6b, Ldlr, Ldlrap1, Lef1, Lefty2, Lekr1, Lemd1, Lemd2, Lenep, Leng8, Letm2, Letmd1, Lfng, Lgals3, Lgr5, Lhcgr, Lhfpl4, Lhfpl5, Lhpp, Lhx2, Lhx3, Lhx5, Lhx6,
Lias, Lifr, Lin28a, Lingo1, Lingo3, Lipc, Lipt1, Lipt2, Tbx1, Lman1l, Lmln, Lmna, Lmnb1, Lmnb2, Lmo1, Lmo4, Lmtk3, Lmx1b, Lonp2, Loxhd1, Loxl1, Loxl4, Lpin1, Lpin2, Lpxn,
Sap25, Lrfn2, Lrg1, Lrguk, Lrig1, Lrit2, Lrp11, Lrp3, Lrp4, Lrrc10b, Lrrc14, Lrrc20, Lrrc25, Lrrc27, Lrrc38, Lrrc40, Lrrc47, Lrrc4b, Lrrc4c, Lrrc51, Lrrc56, Lrrc61, Lrrc8a, Lrrc9, Lrrfip2,
Lrriq1, Lrriq4, Lrrn2, Lrsam1, Lrtm2, Lsm1, Lsm10, Lsm2, Lsm4, Lsm5, Lss, Luc7l, Lyar, Lypd5, Lysmd1, Lysmd3, Lyve1, Lztfl1, Lzts1, Lzts2, Mab21l3, Macf1, Macrod2, Mad1l1, Mad2l1bp,
Mad2l2, Mafb, Maff, Mafk, Bap1, Magoh, Mak16, Malt1, Man2a2, Man2b1, Man2b2, Man2c1, Manba, Maneal, Manf, Map1lc3b, Map2k1, Map2k5, Map2k6, Map3k1, Map3k11, Map3k14, Map3k7, Map3k9, Gck,
Map4k3, Map4k4, Mapk1, Mapk15, Mapk1ip1l, Mapk8, Mapk8ip1, Mapk8ip2, Mapkapk3, Mapkapk5, Mapkbp1, Mapre2, Mapre3, Mark3, Mast1, Mast3, Matn1, Mau2, Max, Mb, Pcm1, Mbd3l1, Mbd4, Mbip, Mblac2,
Mbnl2, Mboat2, Mbtd1, Mc3r, Mcee, Mcf2l, Mcl1, Mcoln1, Mcrs1, Mcts2, Mdfi, Mdga1, Mdm2, Mdn1, Mea1, Mecr, Med1, Med10, Med13l, Med20, Med22, Med26, Med27, Med28, Med6
